Gene class: Lipid metabolism
Species: Homo sapiens
Database: Human Protein Atlas

Genes (736):
ETNK2, SPHK2, THEM5, LPCAT1, PLCXD3, MOGAT3, LCLAT1, PLA2G4E, CYP4F12, EPHX1, PLA1A, LPCAT3, AKR1B10, PIGA, HSD3B1, SELENOI, APOBR, MECR, CYP11A1, SGMS1, PTGES3, HMGCS1, SULT1A4, UGT1A8, SLC22A24,
SERINC1, UGT2A1, ALDH3A2, CYP3A4, PIK3C2A, AIG1, PLCZ1, CYP2R1, NSDHL, RDH13, DGKG, PIP4K2A, ACSF3, CYP7B1, NCEH1, HSD17B10, PGAP6, ENPP6, SULT4A1, MBOAT1, ELOVL1, CERS6, SCAP, SREBF2, PNPLA2,
B3GNT5, PLA2G4F, PLCG1, SULT1C3, PIKFYVE, SULT1E1, PLCB2, GBA1, FITM1, PLA2G10, ACOX3, FAAH2, ADHFE1, LPCAT2, SRD5A1, MTMR2, ST3GAL1, FDFT1, PIK3CA, FUCA1, ABHD2, PRKAB2, DAGLB, FAR1, CEL,
ALOXE3, SYNJ2, BRCA1, ACADM, AKR1C3, CYP2C18, FMO5, ALDH3A1, CYB5R3, LTC4S, JAZF1, HSD11B2, CES2, HEXB, PIK3CG, DGKE, NAAA, ARSA, ALDH1A3, ELOVL7, ASAH2, DHCR24, GLA, DEGS2, SOAT1,
MBOAT7, AGPAT5, PLAAT2, ACADL, ALDH3B1, HSD17B4, HSD17B7, PLD1, PLCD4, PLA2G4D, LDLR, RNF213, BDH1, CYP17A1, SPART, A4GALT, ABHD12, PNPLA7, COMT, CYP3A7, ATG4A, ALOX15, ACADS, SAMD8, B3GALT4,
UGCG, ACSM2A, DDHD2, LPIN1, MID1IP1, NUS1, SLC27A2, ACSM3, CROT, ACSL4, SPTSSB, PTPMT1, SLC27A6, SULT1A3, FAAH, HSD17B14, LYPLA2, SREBF1, PLIN1, CYP2B6, PRDX6, PC, MOGAT2, ASMT, PRKAG2,
ACOT2, IVD, ST3GAL5, PLA2G2F, AKR1D1, PIK3CD, ANGPTL8, ACACB, DPEP2, ACSBG2, SDS, HACD2, SMPD2, PRKAG1, CYP27A1, CYP2W1, PLA2G1B, NEU4, ACSS2, ACAT1, UGT8, DISP3, SULT1A1, B4GALT6, CYP4Z1,
FA2H, PTGR1, FUT2, CPT1A, GPR31, RDH10, PLA2G7, MTMR8, PAFAH1B1, CTH, ABHD5, FADS2, ACSS1, ACSL6, ACP6, ABCA1, PTGIS, PIP4P2, APOE, MTMR3, CLPS, SGPL1, HPGD, ASPG, SRD5A3,
ACAA1, CHKB, PLCXD2, ACSM6, SMPD3, PLA2G15, HACD4, UGT1A3, ABHD16A, CERS5, PLA2G2A, CYP2J2, ACOX2, MVK, ACOT11, LIPA, PLA2G4C, LIMA1, UGT1A10, CYP3A5, DEGS1, PLPP2, PLD4, PECR, HSD11B1,
GSTP1, PLA2G2D, PRKAA1, HADHA, OXSM, PTGES, PLD2, MLYCD, DGKH, ABHD16B, PLD6, CERK, PRKAB1, LYPLA1, DOLK, ACOT4, APOC3, ABHD6, RDH12, APOA1, RUBCNL, IAH1, PIP5K1B, CYP19A1, ECHS1,
EBP, PTPRN2, ACSM2B, GDE1, GLYATL2, RDH14, B4GALNT1, ACSL3, ACER1, CYP2E1, ELOVL4, SDSL, COX10, ST6GALNAC3, PTGDS, PLPP3, ACOT13, DGKZ, PTGS2, FUT9, EHHADH, MGST2, PIP5K1C, DHRS3, PIK3C2B,
DGAT2L6, CUBN, PLA2G12A, ALDH1A2, NPC1, DPEP1, INSIG2, ACOT9, GBA2, OLAH, FITM2, ELOVL5, GSTA1, SPTSSA, PIK3C3, ENPP7, BCO1, LPCAT4, ACADSB, HMGCL, GALC, PM20D1, ALDH1A1, AGPAT4, PI4KA,
MTMR7, CYP27C1, AACS, B4GALT4, CYB5R1, PRXL2B, SRD5A2, VLDLR, CYP8B1, ACSBG1, SULT1A2, INPP5E, UGT2B15, AGK, RDH11, GDPD1, THRSP, PMVK, CYP2A6, PLCB4, GSTM1, VSIG2, SGMS2, CYP4X1, HAO2,
LIPG, PLCG2, GSTA3, PRKAG3, CYP24A1, HSD17B3, FASN, TPTE2, DHRS11, SC5D, SULT2B1, ST8SIA1, NAPEPLD, ACER3, EPHX3, CETP, SLC27A3, AWAT2, PIK3C2G, PTDSS2, CERS3, UGT2A2, ALOX5, FADS3, CERS4,
PLAAT3, TM6SF2, BCO2, SCD, MBTPS2, ANGPTL4, RDH16, ECH1, CYP2D6, PLAAT5, HEXA, DGKA, DDHD1, ADTRP, AKR1C1, CYP4F2, INPP5B, CES1, PTGS1, LIPF, MCAT, SYNJ1, HSD17B12, CYP51A1, GGPS1,
CYP4F8, TMEM86A, LPIN3, TAFAZZIN, PSAP, PNPLA6, AKR1A1, ST8SIA6, AGMO, LIPE, PIP4K2B, ACSM1, CBR1, PDSS2, PLCH1, MTMR6, LTA4H, SACM1L, PNPLA5, ARV1, SCP2, INSIG1, PLAAT1, SULT2A1, PTGR3,
OSBPL10, PAFAH2, BCKDHB, SERAC1, ADH1B, UGT2B4, GDPD3, GSTM4, NPC1L1, ALOX12B, ST6GALNAC5, B3GALT1, PCYT1B, GDPD5, HSD17B1, UGT1A9, CBR4, CYP2C8, DECR2, AADAC, CDS1, PNLIPRP3, PLA2G5, FADS1, CYP2U1,
CHPT1, INPPL1, SPTLC1, CYP46A1, BDH2, RETSAT, AGPAT3, CDS2, NEU3, LACTB, CYP11B2, ST3GAL2, CYP27B1, HMGCS2, PTGES2, ACAA2, KDSR, AKR1C4, CYP21A2, CYP1B1, PIP5KL1, LIPK, ST3GAL4, ECHDC2, CHST10,
ACP3, LBR, FNTB, BAAT, FUT3, HSD3B7, LIPH, MBTPS1, AASDH, ACSM4, PLPP5, FUT5, UGT1A1, LCAT, SLC27A5, CYP4A11, ANO9, CYP1A2, ALOX15B, IDI1, PLA2G3, GLYATL3, CYP26C1, THEM4, MTM1,
LSS, PISD, LIPC, HMGCLL1, DGAT2, PLPP1, HTD2, PCCA, HSD17B6, ACOT1, FDPS, ACBD3, TMEM68, PAFAH1B3, HACD3, PTDSS1, DGAT1, LIPI, PAM, HSD3B2, TBXAS1, NDUFAB1, GSTM2, DGKQ, SERINC5,
SMPDL3B, CYP4F3, CYP4A22, PIGL, PSAPL1, HADHB, CERS2, PLBD1, ABHD4, MOGAT1, PNPLA4, NFE2L1, ADH7, ALOX12, NEU2, AKR1B15, PGS1, PI4K2A, TAMM41, SGPP2, PIP5K1A, ACER2, ST6GALNAC6, B3GALNT1, FAH,
DAGLA, PLCD3, HACL1, MTMR1, GPLD1, PIP4K2C, PEMT, AOAH, SOAT2, SPHK1, MGLL, ISYNA1, ECI1, CYP11B1, FDX1, PRKAA2, DHCR7, GGT1, ST8SIA5, HSD17B11, ALDH3B2, AKR1B1, FDXR, CYP7A1, B4GALT1,
PAFAH1B2, LIPM, OCRL, TMEM86B, APOF, SCD5, GPX4, MSMO1, HINT2, APOC2, MBLAC2, FUT6, AOX1, TTC39B, B3GALT2, PLCB3, SGPP1, DHRS9, IP6K2, CDIPT, SLC27A4, PLPP6, TLCD3B, ZFP69, MVD,
GAL3ST1, ANGPTL3, MORC2, ABHD3, APOB, ETNK1, PNPLA8, FAR2, CYP2C9, NEU1, IDI2, CYP1A1, DGKD, XBP1, PLCH2, PIK3CB, MBOAT2, AWAT1, PLA2G2E, ERLIN1, CYB5R2, ACSM5, SPTLC3, PEDS1, CRAT,
PCYT2, UGT2B7, PLCE1, GM2A, TM7SF2, ACSF2, RAB7A, UGT2B17, CERS1, ELOVL2, ERG28, PTGR2, PLD3, PTEN, PLCD1, OXCT1, LDAH, ADIPOR1, PLA2G6, B3GALT5, HACD1, PNPLA3, A3GALT2, SMPD4, ECHDC3,
RPE65, HACL2, PTPN22, PI4KB, DGKK, SQLE, ST6GALNAC4, ELOVL6, DHDDS, SPTLC2, B4GALT5, ADIPOR2, SLC27A1, ERLIN2, AGPAT1, RIDA, ACACA, CYP2S1, PDSS1, AKR1C2, ACOT7, GPAM, PNLIP, PCYT1A, TECR,
PLCB1, CPT1B, INPP4A, INPP4B, CYP4F22, CPT1C, HSD17B2, INPP5K, BSCL2, LIPN, CYP39A1, ACOT8, CHKA, PLAAT4, UGT1A4, AGPAT2, ACSL1, HSD17B8, CEPT1, HADH, ELOVL3, GPX1, RDH8, LIPJ, PIP4P1,
ACLY, EPHX2, BCAT1, PLPP4, LDLRAP1, LPIN2, CNEP1R1, ASAH1, ACOX1, DECR1, ENPP2, RDH5, SERINC4, CYP2C19, HDLBP, GPAT4, ACAD11, CPT2, DGKI, LPGAT1, PCSK9, UGT1A7, CYP4F11, ACSS3, C3,
CYP26B1, INPP5D, SMPD1, DGKB, ACSL5, CH25H, APOL1, ADH5, MGST3, CYP4V2, AKR7A2, HMGCR, GPAT3, PLA2G4B, ADH4, HPGDS, PLA2G4A, PI4K2B, ACADVL, BCAT2, GPAT2, PNPLA1, NAGA, LPL, PLBD2,
CYP26A1, HSD17B13, LRAT, CRLS1, PLB1, ACOT12, FUT1, AGPS, IPMK, B4GALT3, NPC2
